Organism: Rattus norvegicus
Source: Gene Ontology annotations
Aspect: biological process
Evidence codes: IDA direct assay; IEA electronic annotation; IMP mutant phenotype; ISO sequence orthology

Genes annotated directly (3):
- B3gat2 (beta-1,3-glucuronyltransferase 2): involved in, IMP PMID:10082676
- Parp1 (poly (ADP-ribose) polymerase 1): involved in, IDA PMID:15857403
- St8sia6 (ST8 alpha-N-acetyl-neuraminide alpha-2,8-sialyltransferase 6): acts upstream of or within, ISO

Genes annotated directly: involved in, IEA (8):
Chst10, Chst11, Chst12, Chst13, Chst14, Chst8, Chst9, Nans

Further genes annotated to more specific terms (97):
- AABR07071101.1
- Abo (ABO, alpha 1-3-N-acetylgalactosaminyltransferase and alpha 1-3-galactosyltransferase)
- AC110981.1
- Acadm (acyl-CoA dehydrogenase medium chain)
- Agl (amylo-alpha-1,6-glucosidase and 4-alpha-glucanotransferase)
- Akr1a1 (aldo-keto reductase family 1 member A1)
- Akr1b1 (aldo-keto reductase family 1 member B1)
- Akt1 (AKT serine/threonine kinase 1)
- Aldob (aldolase, fructose-bisphosphate B)
- Aldoc (aldolase, fructose-bisphosphate C)
- Atf3 (activating transcription factor 3)
- Atf4 (activating transcription factor 4)
- B3galnt1 (beta-1,3-N-acetylgalactosaminyltransferase 1 (globoside blood group))
- B3galt1 (Beta-1,3-galactosyltransferase 1)
- B3galt2 (Beta-1,3-galactosyltransferase 2)
- B4galt1 (beta-1,4-galactosyltransferase 1)
- Chst15
- Crtc2 (CREB regulated transcription coactivator 2)
- Cry1 (cryptochrome circadian regulator 1)
- Eno1 (enolase 1)
- Eno2 (enolase 2)
- ENSRNOG00000066746
- Epm2a (EPM2A glucan phosphatase, laforin)
- Ext1 (exostosin glycosyltransferase 1)
- Ext2 (exostosin glycosyltransferase 2)
- Fbp1 (fructose-bisphosphatase 1)
- Fbp2 (fructose-bisphosphatase 2)
- Fut1 (fucosyltransferase 1)
- Fut2 (fucosyltransferase 2)
- Fut9 (fucosyltransferase 9)
- G6pc1 (glucose-6-phosphatase catalytic subunit 1)
- G6pc3 (glucose 6 phosphatase catalytic subunit 3)
- G6pd (glucose-6-phosphate dehydrogenase)
- Gapdh (glyceraldehyde-3-phosphate dehydrogenase)
- Gapdhl2 (glyceraldehyde-3-phosphate dehydrogenase like 2)
- Gbe1 (1,4-alpha-glucan branching enzyme 1)
- Gck (glucokinase)
- Got1 (glutamic-oxaloacetic transaminase 1)
- Gpd1 (glycerol-3-phosphate dehydrogenase 1)
- Gpd2 (glycerol-3-phosphate dehydrogenase 2)
- Gpi (glucose-6-phosphate isomerase)
- Gpt2 (glutamic--pyruvic transaminase 2)
- Gsto1 (glutathione S-transferase omega 1)
- Gulo (gulonolactone (L-) oxidase)
- Gyg1 (glycogenin 1)
- Gys1 (glycogen synthase 1)
- Gys2 (glycogen synthase 2)
- Has1 (hyaluronan synthase 1)
- Has2 (hyaluronan synthase 2)
- Has3 (hyaluronan synthase 3)
- Lalba (lactalbumin, alpha)
- Lep (leptin)
- LOC108352348
- LOC134480898 (glyceraldehyde-3-phosphate dehydrogenase-like)
- LOC134483923 (glyceraldehyde-3-phosphate dehydrogenase-like)
- LOC246267 (resection-induced TPI (rs11))
- Mdh2 (malate dehydrogenase 2)
- Mgat2 (alpha-1,6-mannosyl-glycoprotein 2-beta-N-acetylglucosaminyltransferase)
- Mir100hgl (Mir100 Mirlet7a-2 Mir125b-1 cluster host gene like)
- Mpdu1 (mannose-P-dolichol utilization defect 1)
- Ndst1 (N-deacetylase and N-sulfotransferase 1)
- Nhlrc1 (NHL repeat containing E3 ubiquitin protein ligase 1)
- Nr1d1 (nuclear receptor subfamily 1, group D, member 1)
- Pc (pyruvate carboxylase)
- Pck1 (phosphoenolpyruvate carboxykinase 1)
- Pck2 (phosphoenolpyruvate carboxykinase 2 (mitochondrial))
- Per2 (period circadian regulator 2)
- Pfkfb1 (6-phosphofructo-2-kinase/fructose-2,6-biphosphatase 1)
- Pfkfb2 (6-phosphofructo-2-kinase/fructose-2,6-biphosphatase 2)
- Pfkfb3 (6-phosphofructo-2-kinase/fructose-2,6-biphosphatase 3)
- Pfkfb4 (6-phosphofructo-2-kinase/fructose-2,6-biphosphatase 4)
- Pgam1 (phosphoglycerate mutase 1)
- Pgam2 (phosphoglycerate mutase 2)
- Pgd (phosphogluconate dehydrogenase)
- Pgk1 (phosphoglycerate kinase 1)
- Pgk2 (phosphoglycerate kinase 2)
- Pgm2 (phosphoglucomutase 2)
- Pgp (phosphoglycolate phosphatase)
- Ppargc1a (PPARG coactivator 1 alpha)
- Ppp1r3c (protein phosphatase 1, regulatory subunit 3C)
- Ptges3 (prostaglandin E synthase 3)
- Rbp4 (retinol binding protein 4)
- Rgn (regucalcin)
- Sds (serine dehydratase)
- Slc25a11 (solute carrier family 25 member 11)
- Slc25a13 (solute carrier family 25 member 13)
- Slc37a4 (solute carrier family 37 member 4)
- Slc39a14 (solute carrier family 39 member 14)
- Sord (sorbitol dehydrogenase)
- St3gal2 (ST3 beta-galactoside alpha-2,3-sialyltransferase 2)
- St3gal4 (ST3 beta-galactoside alpha-2,3-sialyltransferase 4)
- St6galnac1 (ST6 N-acetylgalactosaminide alpha-2,6-sialyltransferase 1)
- St6galnac5 (ST6 N-acetylgalactosaminide alpha-2,6-sialyltransferase 5)
- St6galnac6 (ST6 N-acetylgalactosaminide alpha-2,6-sialyltransferase 6)
- Tpi1 (triosephosphate isomerase 1)
- Tpi1l2 (triosephosphate isomerase 1 like 2)
- Ugp2 (UDP-glucose pyrophosphorylase 2)

GO term: carbohydrate biosynthetic process
The chemical reactions and pathways resulting in the formation of carbohydrates, any of a group of organic compounds based of the general formula Cx(H2O)y.
Identifier: GO:0016051
Synonyms: anabolic carbohydrate metabolic process; anabolic carbohydrate metabolism; carbohydrate anabolism; carbohydrate biosynthesis; carbohydrate formation; carbohydrate synthesis
Parent terms: is a carbohydrate metabolic process; is a biosynthetic process
Child terms with annotated genes: polysaccharide biosynthetic process (23); oligosaccharide biosynthetic process (16); alditol biosynthetic process (5); monosaccharide biosynthetic process (58)
